Ebola virus VP35 messenger RNA (EV VP35 mRNA)
Therapeutic Target Database, clinical trial target

Gene: EV VP35 mRNA
Synonyms: VP35 (mRNA); Polymerase cofactor VP35 (mRNA)
Class: mRNA target
Function: Prevents establishment of cellular antiviral state by blocking virus-induced phosphorylation and activation of interferon regulatory factor 3 (IRF3), a transcription factor critical for the induction of interferons alpha and beta. This blockage is produced through the interaction with and inhibition host IKBKE and TBK1 producing a strong inhibition of the phosphorylation and activation of IRF3. Also inhibits the antiviral effect mediated by the interferon-induced, double-stranded RNA-activated protein kinase EIF2AK2/PKR. Acts as a polymerase cofactor in the RNA polymerase transcription and replication complex.

Drugs by highest clinical status
Phase 1: AVI-6002 (modulator); AVI-6003 (modulator)
